Organism: Homo sapiens
Source: ChEA3 tissue library, brain
Content: genes co-expressed with the factor in samples of this tissue

Co-expressed genes (300):
OR5D16, OR5BB1P, HHAT, MTND4P26, CYP2AB1P, GNPDA1, BFSP1, CAPRIN1, LMOD3, SLC2A4, GM2AP1, SHOX, ADAMTS7P1, MSR1, DEFA8P, ZNF688, OOEP, SLC4A1, RP11-241F15.3, RP11-354K4.1, BTBD7P1, RPL21P12, TAS2R6P, CTC-512J14.1, TUBB3P1,
SLC60A2P1, MACC1, SPATA4, DCST1, RP11-665E10.3, AC016727.3, RP3-481F12.1, RPL12P46, RP11-567B20.1, MARVELD2, AC004062.2, PPM1N, CFAP251, RP1-127L4.10, YPEL5P1, RP11-359P18.2, RP11-101P17.14, MTCO3P1, GBP1P1, RP5-905H7.4, RP11-180I4.1, BTG3P1, CST12P, RPLP0P2, AC024082.4,
AC087499.9, RPL39P28, RP11-154D6.2, OSBPL9P5, LIPH, SPTLC1P2, CYCSP26, RP11-1081K18.1, IGHVII-74-1, OR4A50P, DPH3P2, NDUFB4P7, USP9YP18, AC010468.3, RP11-536P16.8, RP1-302D9.5, RP11-12D5.4, RP11-393K12.4, UGT1A12P, CRIPTOP1, RP11-478H13.4, RP11-73E17.3, RP11-589M2.1, RP11-44F21.4, RP1-225L15.1,
RP11-678B3.1, RP13-526J3.1, OR4U1P, RPL9P15, AC127391.3, DUX4L31, AC097499.2, RP11-157B13.1, RP11-157B13.14, RP11-782E2.2, MRPS18BP1, RP11-573M3.4, CHCHD2P4, RP11-715F10.6, IGHV3OR16-15, RP11-745K9.2, RP11-626K17.2, RBMY2OP, RP11-129I12.3, NR1H5P, RP11-657G5.2, AC087651.2, TAF9P1, TAF9P2, RP11-1281K21.10,
RP3-393B19.1, RP13-644M16.3, RP11-169E6.3, DEFB107A, TRAV7, TRBV17, SEPTIN14P17, RP11-632K21.6, RP11-586K12.5, AC007136.1, HMGN1P32, RP11-379J13.1, RARRES2P5, LA16C-60G3.5, RP11-341A22.1, RP11-510D21.2, PPATP2, RP6-166C19.14, RPL31P9, CHCHD2P1, IGHV3-57, RP11-536C10.2, HMGN1P6, OR10AK1P, RP11-536C10.22,
RARRES2P9, TRAJ36, ELOCP30, AC083760.1, USP9YP12, DUXAP11, CTD-2230M5.1, AL133475.1, RP11-762J3.1, MREGP1, RP11-539D10.1, RP11-344G13.2, RP11-5P18.3, DEFB106A, IGLV3-6, RP11-359P18.6, RP5-1014O16.1, FABP5P13, SPRR2B, RP11-12N13.2, RP1-209B9.2, TRAJ41, RP11-758I14.2, OR5BN2P, MRPS17P5,
RP11-432L12.1, PNPLA4P1, GEMIN2P1, RP6-166C19.22, TUBB4BP1, RP11-817O13.1, OFD1P13Y, SNRPEP8, RP11-75N20.2, RP11-338N12.1, POTEB2, RP5-1014O16.9, NAMPTP3, RP11-105L10.1, ZNF736P3Y, TRAPPC2P5, LL22NC03-23C6.15, RP11-483E23.10, RP11-167H9.1, ABC12-47043100G14.2, USP9YP8, PIEZO1P1, RP11-864G5.8, AC024361.1, TRAPPC2P8,
SYF2P1, IGHVII-43-1D, CTD-2272G21.1, RP11-528A4.3, AF196972.10, RP11-19P22.3, RP11-380I20.2, RP11-17E15.1, AC009892.2, AB019438.66, BNIP3P7, CT47A10, CT47A2, CT47A3, CT47A4, CT47A5, CT47A8, CT47A9, CTD-2200P10.3, RBMY2XP, RP11-284H12.1, LRRC34P2, AC004386.3, CYCSP30, RP11-598G2.1,
RP11-774G5.1, RP11-767C6.1, RP11-450H5.4, RP11-341G2.3, OR4L1, CDRT15P5, AC126407.1, RP11-414H17.2, HLA-DQB3, RP11-373D7.1, KRTAP25-1, GAPDHP17, IGHV3-37, RP5-891H21.1, RPS29P13, AC010141.6, RP11-463J7.3, CTD-2054H24.1, RP11-344N17.13, SNRPGP7, RP11-536C10.15, RP11-536C10.21, RP11-143N13.3, AC010141.1, RPL22P5,
ELOCP10, ELOCP34, OR9Q2, RP11-344A7.1, CTD-2526L21.2, RP11-164O23.5, RP11-340I6.11, RP3-433G13.1, CTC-394G3.2, RP11-468N14.4, DEFB108A, RP11-94P11.3, IGKV3OR2-5, RP11-296L20.1, RP11-109F19.1, AC015818.6, RP11-575N15.1, RBMY2JP, RBMY2UP, RP11-485B17.5, AGPAT5P1, RP5-1014O16.10, GS1-541M1.2, RP11-600G3.1, RP1-43O17.2,
RP11-196I18.2, RP11-609L23.3, USP9YP33, KRTAP9-10P, LLNLF-191E4.2, LL22NC03-88E1.18, RP11-359P14.3, RP5-1021I20.7, ELOCP5, RP11-5P18.11, AC006445.1, IGKV1-35, RP11-776A13.2, CTD-2267G17.2, DNAJC19P3, RP11-405P11.1, XXBAC-BPG118E17.10, MTCYBP9, AC006022.4, LL22NC03-102D1.16, GRAMD4P1, RP11-433B3.1, RP5-905H7.6, IGHV3OR16-16, IGHVIII-76-1,
ZYXP1, RPL35AP4, RP11-726G23.6, AC090955.5, CTD-3216D2.4, RP11-80F22.16, IGHJ1P, RP11-564H18.1, AC005042.1, AC006499.9, AC008622.1, AC010518.2, AC011380.1, AC012363.1, AC016734.1, AC022210.1, AC026449.1, AC055866.1, AC063956.1, AC063956.2, AC069499.1, AC073130.2, AC098784.1, AC104581.1, AC105009.1

Transcription factor: FOXD2 (forkhead box D2)
